Organism: Danio rerio
Source: Alliance of Genome Resources disease annotations
Evidence codes: IEA electronic annotation

Associated genes (1):
- ttpa (tocopherol (alpha) transfer protein): implicated via orthology, IEA based on TTPA (Hsa), Ttpa (Mmu)

Disease: familial isolated deficiency of vitamin E
A vitamin metabolic disorder characterized by progressive spino-cerebellar ataxia, loss of proprioception, areflexia, and marked deficiency in vitamin E that has material basis in homozygous or compound heterozygous mutation in the TTPA gene on chromosome 8q12.
Identifier: DOID:0090028
Synonyms: ataxia and retinitis pigmentosa with isolated vitamin E deficiency; ataxia with isolated vitamin E deficiency; ataxia with vitamin E deficiency; AVED; familial isolated vitamin E deficiency; Friedreich ataxia phenotype with selective vitamin E deficiency
Parent terms: is a vitamin metabolic disorder; is a autosomal recessive cerebellar ataxia; is a Vitamin E Deficiency
